# Gonadotroph cell, Brain, Pituitary neuroendocrine tumor

Organism: Homo sapiens
Source: CellMarker 2.0
Tissue: Brain
Condition: Pituitary neuroendocrine tumor

Marker genes (1):
- NR5A1 (nuclear receptor subfamily 5 group A member 1): experiment (PMID 33908609)

Papers: Single-cell transcriptome and genome analyses of pituitary neuroendocrine tumors. Neuro-oncology 2021 (PMID 33908609)
